# Er.stress, Embryonic fibroblasts

Organism: Mus musculus
Source: singleCellBase
Tissue: Embryonic fibroblasts

Markers, PMID 30712874 (36):
- a (nonagouti)
- Ankzf1 (ankyrin repeat and zinc finger domain containing 1)
- Atf3 (activating transcription factor 3)
- Atf6 (activating transcription factor 6)
- Bcl2 (B cell leukemia/lymphoma 2)
- Bcl2l11 (BCL2 like 11)
- Cebpb (CCAAT/enhancer binding protein beta)
- Chac1 (ChaC, cation transport regulator 1)
- Creb3l1 (cAMP responsive element binding protein 3-like 1)
- Dab2ip (disabled 2 interacting protein)
- Ddrgk1 (DDRGK domain containing 1)
- Dnajb2 (DnaJ heat shock protein family (Hsp40) member B2)
- Dnajc10 (DnaJ heat shock protein family (Hsp40) member C10)
- Edem2 (ER degradation enhancer, mannosidase alpha-like 2)
- Edem3 (ER degradation enhancer, mannosidase alpha-like 3)
- Eif2ak4 (eukaryotic translation initiation factor 2 alpha kinase 4)
- H13 (histocompatibility 13)
- Hspa5 (heat shock protein family A (Hsp70) member 5)
- Man1b1 (mannosidase, alpha, class 1B, member 1)
- Nck2 (non-catalytic region of tyrosine kinase adaptor protein 2)
- Nfe2l2 (nuclear factor, erythroid derived 2, like 2)
- Niban1 (niban apoptosis regulator 1)
- Pdia3 (protein disulfide isomerase associated 3)
- Ppp1r15b (protein phosphatase 1, regulatory subunit 15B)
- Psmc3 (proteasome (prosome, macropain) 26S subunit, ATPase 3)
- Ptpn1 (protein tyrosine phosphatase, non-receptor type 1)
- Rhbdd1 (rhomboid domain containing 1)
- Srpx (sushi-repeat-containing protein)
- Thbs1 (thrombospondin 1)
- Tmx4 (thioredoxin-related transmembrane protein 4)
- Tor1a (torsin family 1, member A (torsin A))
- Trib3 (tribbles pseudokinase 3)
- Ubxn4 (UBX domain protein 4)
- Ufc1 (ubiquitin-fold modifier conjugating enzyme 1)
- Vapb (vesicle-associated membrane protein, associated protein B and C)
- Yod1 (YOD1 deubiquitinase)

Papers: Optimal-Transport Analysis of Single-Cell Gene Expression Identifies Developmental Trajectories in Reprogramming
